Organism: Caenorhabditis elegans
Source: Alliance of Genome Resources disease annotations
Evidence codes: IEA electronic annotation

Associated genes (1):
- ifbp-1 (Interferon regulatory factor 2-binding protein 1 & 2 zinc finger domain-containing protein;Interferon regulatory factor 2-binding protein 1/2-like C3HC4 zinc finger domain-containing protein): implicated via orthology, IEA based on IRF2BPL (Hsa), Pits (Dme)

Disease: neurodevelopmental disorder with regression, abnormal movements, loss of speech, and seizures
A neurodegenerative disease that is characterized by neurodevelopmental regression that became apparent between 2 and 10 years of age after normal early development in most patients, although a few had mild early delays and that has material basis in heterozygous mutation in the IRF2BPL gene on chromosome 14q24.
Identifier: DOID:0081327
Synonyms: NEDAMSS
Parent terms: is a neurodegenerative disease; is a epilepsy; is a Neurodevelopmental Disorders
